Organism: Homo sapiens
Source: Enrichr library ENCODE Histone Modifications 2015
Set type: genes marked by a histone modification in a cell type, from ChIP-seq
Resource: http://genome.ucsc.edu/ENCODE/downloads.html

Genes (1999):
ABCD1, ABCG1, ABCG2, ABCG4, ABHD1, ABHD11, ABHD17B, ABL2, ABLIM2, ACAD8, ACADM, ACAT2, ACE, ACOT12, ACOT8, ACOX1, ACSL6, ACSS3, ACTC1, ACTG1, ACTR3C, ACTRT3, ADAM11, ADAM17, ADAM23,
ADAM32, ADAMTS17, ADAMTSL4, ADAMTSL5, ADGB, ADGRA2, ADGRG6, ADISSP, ADPRH, ADPRM, ADRA2A, ADRB1, ADSS1, AFG2A, AFMID, AGAP2, AGMO, AGR2, AHI1, AHI1-DT, AHSA1, AIF1L, AK7, AK8, AK9,
AKAP5, AKAP7, AKIRIN2-AS1, AKR1B15, AKR7A2, ALDH1A2, ALDH1L1, ALDH3A1, ALG11, ALG12, ALKAL1, ALKBH7, ALOX5, ALOX5AP, AMER1, AMIGO1, AMN1, ANAPC2, ANAPC7, ANGPTL2, ANKDD1A, ANKIB1, ANKK1, ANKRD1, ANKRD13D,
ANKRD18B, ANKRD20A2P, ANKRD20A3P, ANKRD20A5P, ANKRD20A8P, ANKRD22, ANKRD27, ANKRD36BP2, ANKRD40, ANKRD45, ANKRD49, ANKRD63, ANKS3, ANPEP, ANTKMT, ANXA11, ANXA2R, AOAH, AOX1, AP1S2, AP5M1, AP5Z1, APAF1, APBB1IP, APEH,
APH1B, APLP1, APLP2, APOC1, APOC1P1, APOM, APOOL, AQP10, AQP5, ARFGEF3, ARFIP2, ARHGAP1, ARHGAP22, ARHGAP33, ARHGAP40, ARHGAP45, ARHGEF37, ARL14, ARL2, ARL2-SNX15, ARL3, ARL6, ARL6IP6, ARMC1, ARMC2,
ARMC3, ARMC6, ARMC7, ARMC9, ARMH4, ARRB1, ARSA, ARSK, ARVCF, ASB16-AS1, ASF1A, ASTE1, ASXL3, ATG10, ATG14, ATG2B, ATG3, ATOSA, ATP13A2, ATP23, ATP5MK, ATP5PB, ATP6V1C2, ATP6V1D, ATRNL1,
AXIN1, B3GNT7, B3GNT9, B4GALNT3, B9D1, B9D2, BABAM2, BANF1, BBS4, BBS9, BCAM, BCAP31, BCAS3, BCL2L10, BCL2L15, BCO1, BCO2, BCRP2, BCS1L, BDKRB1, BEX3, BFSP1, BICDL3P, BICRA, BLVRB,
BMP3, BMPER, BMS1P4, BORA, BPHL, BPNT1, BRCA1, BRD9, BRF2, BRINP1, BSN-DT, BTN3A1, C11ORF48, C11orf52, C12orf42, C14orf119, C16orf86, C1GALT1C1, C1orf220, C1QL4, C1QTNF12, C1R, C1S, C2CD4C, C3,
C3AR1, C3orf38, C3orf62, C3orf70, C4orf46, C5orf22, C5orf46, C6orf52, C6orf62, C9orf163, CA9, CACHD1, CALHM4, CAMK1, CAMK2N2, CAMK4, CAMTA1, CAPN10, CAPN6, CAPS2, CARD8-AS1, CARMIL3, CASP14, CASP8AP2, CASTOR3P,
CATSPERE, CATSPERQ, CATSPERZ, CC2D2A, CCDC107, CCDC121, CCDC124, CCDC126, CCDC13, CCDC136, CCDC144BP, CCDC149, CCDC15, CCDC180, CCDC181, CCDC25, CCDC28A, CCDC43, CCDC63, CCDC82, CCDC97, CCNA1, CCND2, CCNG1, CCNG2,
CCNQ, CCT6A2P, CCZ1, CD8A, CDC123, CDC25C, CDC26, CDC40, CDCA5, CDH10, CDH18, CDHR1, CDK5R2, CDKL1, CDT1, CECR2, CELSR3, CENATAC, CENPBD1P, CENPH, CENPK, CENPQ, CEP104, CEP135, CEP162,
CEP170B, CEP250, CEP57, CEP76, CEP83, CERCAM, CES4A, CFAP119, CFAP144, CFAP161, CFAP210, CFAP221, CFAP263, CFAP44, CFAP47, CFAP65, CFAP68, CFAP73, CFAP91, CFAP95, CHAC1, CHAD, CHCHD10, CHCHD4, CHERP,
CHL1, CHMP7, CHRNA6, CHRNA7, CHRNB1, CHRNB4, CHST13, CHST6, CHTF8, CIMAP1C, CIMIP5, CIPC, CKAP2, CKMT2, CLASP1, CLCA4, CLCN7, CLEC7A, CLP1, CLPSL2, CLPTM1L, CLSTN3, CLUL1, CLVS2, CLXN,
CLYBL, CMTM8, CMYA5, CNN2, CNOT8, CNOT9, CNP, CNPY4, CNR1, CNST, CNTN5, CNTNAP2, COA5, COA6, COL22A1, COL23A1, COL25A1, COL4A1, COL4A2, COL6A1, COMMD10, COPE, COPG1, COX14, COX4I1,
COXFA4L3, CPA4, CPE, CPEB1, CPNE2, CPSF7, CPTP, CR1, CR1L, CRABP2, CRACDL, CRACR2A, CREBRF, CREG2, CRELD2, CRISPLD2, CRTC1, CRYGN, CRYL1, CSF3, CSPG4, CSTF2, CTDP1, CTSF, CTSH,
CTU2, CTXN3, CXCL1, CXCR4, CYB561, CYB561D2, CYB5D2, CYP24A1, CYP2J2, CYP2U1, CYTH4, CYTL1, D2HGDH, DAAM2, DACH1, DACH2, DACT1, DAGLA, DAPK2, DBI, DBNDD1, DCAF6, DCC, DCTN5, DDIT4,
DDX12P, DDX42, DDX51, DDX60, DDX60L, DEAF1, DEGS2, DENND6B, DEPDC1B, DERL2, DFFB, DGKG, DHDDS, DHFR2, DHODH, DHRS4L2, DHX35, DHX57, DIDO1, DIPK1A, DIRAS2, DIRAS3, DIS3L2, DISP2, DISP3,
DIXDC1, DKFZP566F0947, DLEU2, DLGAP1, DMAC2L, DMAP1, DMRT1, DMRT2, DNAAF11, DNAAF8, DNAH10, DNAH6, DNAI3, DNAJC12, DNAJC14, DNAJC27, DNAJC27-AS1, DNER, DNMT3A, DOCK2, DOCK7, DOCK9, DOLK, DPM1, DPP7,
DPY19L2, DPY19L2P3, DPY19L2P4, DPY30, DPYS, DPYSL2, DPYSL5, DRC1, DRC5, DROSHA, DUSP10, DUSP7, DXO, DYNLRB2, DYNLT2, DYNLT5, DYSF, EBF1, ECD, ECPAS, ECSIT, ECT2L, EDEM2, EEF1D, EEF1DP3,
EEF2, EFCAB10, EFCAB12, EFCAB13, EFHB, EFHC2, EFNB3, EGFEM1P, EGR4, EHD3, EHHADH, EHMT1, EID3, EIF1AD, EIF3G, EIF3I, EIF5, ELK4, ELMOD1, ELOB, ELOF1, EMC4, EMC8, EN2, ENHO,
ENPEP, ENPP1, ENPP4, ENTPD2, EOLA2, EPHX1, EPHX2, EPS8L1, ERC1, ERCC6L2-AS1, ERICH6, ERMAP, ERMARD, ESM1, ETFB, ETS1, EVI2A, EVI2B, EVPLL, EXOC1, EXOC3, EXOC5, F5, FA2H, FAAP20,
FADS6, FAM114A2, FAM117B, FAM120A2P, FAM120AOS, FAM124A, FAM149A, FAM149B1, FAM161B, FAM169A, FAM174B, FAM174C, FAM180A, FAM201A, FAM20A, FAM216A, FAM222A, FAM50B, FAM81A, FANCD2, FANCM, FASN, FAT1, FAXC, FAXDC2,
FBF1, FBH1, FBLIM1, FBXL7, FBXO10, FBXO38, FBXO39, FBXO44, FBXO47, FBXO6, FCHSD1, FCSK, FDPSP2, FDXR, FER1L5, FES, FGF14-IT1, FGF20, FGGY, FGL1, FHOD3, FIG4, FLG, FLI1, FLJ43390,
FLNC, FLT3, FLT3LG, FLVCR2, FLYWCH2, FMNL1, FMO2, FMO4, FMO5, FMOD, FN1, FN3K, FNDC4, FOXC2, FOXN2, FOXRED2, FREM2, FRMD3, FRMD4B, FRMPD1, FRMPD4, FRRS1L, FRS2, FRY, FRZB,
FTCDNL1, FTSJ3, FUZ, FXYD6-FXYD2, FZD9, GABARAPL2, GABBR2, GABRA3, GABRQ, GADD45G, GADL1, GALNS, GALNT10, GALNT15, GALNT5, GARIN5A, GATC, GBP2, GBP4, GCC2, GDF5, GDF6, GFPT2, GFRA2, GGPS1,
GGT1, GGT7, GID8, GJA3, GJC2, GJC3, GLB1L2, GLE1, GLIDR, GLIPR1L1, GLIPR2, GLIS3-AS1, GLOD5, GLP1R, GLRA2, GLRA3, GLT8D1, GLT8D2, GLYCTK, GNAO1, GNG4, GNG8, GNMT, GNPDA1, GNPTG,
GOLGA2, GOLT1A, GOLT1B, GORASP2, GPATCH11, GPATCH4, GPD1, GPR132, GPR137B, GPR160, GPR27, GPR3, GPR75, GPR75-ASB3, GPR83, GPRASP3, GPX7, GRAMD1B, GRAMD4, GRIA3, GRIN3A, GSTM4, GSX1, GTF2E1, GTPBP4,
GUCY1B1, GUSBP5, H2AC20, H2AC25, H2AC8, H2BC18, H2BP1, H3C6, H4C3, H4C8, HACD2, HACL1, HAP1, HARS1, HARS2, HAUS5, HAUS7, HBP1, HCG25, HDAC1, HDAC3, HDAC5, HEATR5B, HECTD2, HELLS,
HELQ, HELZ, HEPHL1, HES5, HES6, HIGD2B, HMBOX1, HMSD, HNRNPUL2, HNRNPUL2-BSCL2, HOGA1, HOXA4, HOXD1, HOXD11, HOXD8, HRCT1, HRH2, HS3ST3A1, HS6ST3, HSCB, HSD11B2, HSD17B3, HSD52, HSPA6, HSPA7,
HSPB9, HTR1D, HTR1E, HYAL3, HYDIN, ICE1, IFI27L2, IFI44L, IFT172, IFT22, IFT52, IFT56, IGFL3, IKBKB, IKBKG, IKZF3, IKZF5, IL10RA, IL12RB1, IL13RA1, IL23A, IL36G, IL3RA, IL6, ILF2,
INO80, INPP4B, INTS14, INTU, IPO13, IRAK1, IRAK3, IRF4, IRGQ, IRS2, ISM1, ISM2, ISY1, ISY1-RAB43, ITGA10, ITGB1BP1, ITM2C, JAZF1-AS1, JMJD6, JRKL, KAT5, KATNAL2, KAZALD1, KCMF1, KCNA7,
KCNB2, KCNC2, KCNE4, KCNF1, KCNH1, KCNH4, KCNJ11, KCNJ12, KCNJ2-AS1, KCNJ6, KCNN2, KCNS1, KCNT1, KCTD10, KCTD4, KDELR3, KDR, KIAA0319, KIAA1328, KIF14, KIF24, KIF9, KIRREL1, KLF15, KLHDC3,
KLHL18, KLHL22, KLHL32, KLHL35, KLHL4, KLK13, KLK6, KLRG2, KMT2E, KMT2E-AS1, KRABD1, KRABD4, KRT10-AS1, KRT16, KRT222, KRT23, KRTAP1-5, KRTAP21-3, KRTCAP2, KSR1, KY, L2HGDH, L3MBTL3, LAGE3, LAT2,
LCE1C, LCE1E, LCE3D, LDAH, LDHC, LDHD, LENG9, LGALS8, LGALS9, LGALS9C, LHFPL1, LHFPL3, LHFPL5, LHX1, LHX6, LIMA1, LINC00114, LINC00460, LINC00479, LINC00954, LINC01530, LINC01546, LINC01558, LINC02872, LINC02913,
LIPH, LIPT1, LLGL2, LNPEP, LOC100128071, LOC100128640, LOC100128822, LOC100129361, LOC100129427, LOC100130855, LOC100130872, LOC100130987, LOC100130992, LOC100131289, LOC100131366, LOC100132526, LOC100132707, LOC100132781, LOC100133957, LOC100133991, LOC100134368, LOC100190938, LOC100272228, LOC100287015, LOC100287765,
LOC100287944, LOC100379224, LOC100499227, LOC100499484, LOC100505478, LOC100505666, LOC100505715, LOC100505806, LOC100505894, LOC100506368, LOC100506844, LOC100506895, LOC100506994, LOC100507055, LOC100507240, LOC100507300, LOC100507462, LOC100507564, LOC100507567, LOC100631378, LOC100652739, LOC100859930, LOC144486, LOC145474, LOC152225,
LOC152742, LOC154872, LOC155060, LOC201651, LOC253039, LOC254128, LOC257358, LOC283683, LOC283856, LOC284385, LOC284576, LOC284798, LOC286189, LOC338651, LOC339529, LOC340037, LOC375190, LOC375196, LOC389705, LOC389765, LOC400456, LOC401052, LOC442421, LOC494558, LOC554223,
LOC641298, LOC643201, LOC643733, LOC646324, LOC646626, LOC647323, LOC728024, LOC728084, LOC728392, LOC728819, LOC729911, LOC730101, LOC84989, LOC91450, LOC92249, LPAR4, LRFN3, LRFN4, LRP1, LRRC14, LRRC14B, LRRC3B, LRRC40, LRRC71, LRRC8B,
LRRN2, LRWD1, LSM7, LTBP1, LTBP3, LUZP2, LY6S-AS1, LYPD3, LYPD5, LYRM2, LYRM7, LYSMD1, MAGEE2, MAGOH, MAN1A2, MAN2C1, MANEAL, MAOB, MAP1LC3B2, MAP3K10, MAP3K13, MAP4K2, MAP7D2, MAPK8IP1, MAPK8IP3,
MARK2P9, MASTL, MATN4, MAVS, MCFD2, MCIDAS, MCM8, MCPH1, ME2, MED11, MED25, MED7, MED8, MEGF10, MEIS1, MELTF-AS1, MEOX1, METAP1D, METTL1, METTL14, METTL21A, METTL23, METTL24, METTL26, MEX3B,
MFAP3, MFSD11, MFSD2B, MFSD8, MGAT4A, MGC16703, MIA, MIAT, MICAL1, MICU3, MIDN, MIIP, MIR1276, MIR132, MIR1469, MIR155, MIR200C, MIR214, MIR3120, MIR3165, MIR3175, MIR3922, MIR4295, MIR4466, MIR4482,
MIR4645, MIR4653, MIR4733, MIR4783, MIR4784, MIR4787, MIR4799, MIR484, MIR574, MIR583, MIR591, MIR636, MIR647, MIR9-2, MIR933, MIRLET7I, MIS18A, MISO1, MITF, MLF1, MLNR, MLPH, MMACHC, MMP11, MMP16,
MMP7, MMUT, MN1, MNS1, MNX1, MORN2, MOSPD2, MPPED2, MPST, MPV17L2, MPZL1, MRE11, MRM2, MRNIP, MRPL2, MRPL20, MRPL30, MRPL39, MRPL46, MRPL55, MRPL58, MRPS11, MRPS16, MRPS18C, MRPS27,
MRPS7, MSL3B, MSLN, MSLNL, MSX2P1, MT1DP, MT1F, MT1G, MT1M, MT3, MTCL3, MTERF1, MTERF4, MTFR2, MTHFD2L, MTIF2, MTIF3, MTMR8, MTNR1B, MTRR, MTX1, MUTYH, MVB12A, MVD, MVK,
MVP, MX1, MYCBP, MYCBP2, MYCBPAP, MYL6B, MYL9, MYLK, MYO5B, MYO9B, MZT2B, N4BP2, NAA15, NAA60, NAA80, NAALAD2, NACA4P, NAGA, NAGPA, NANP, NAP1L3, NAT16, NCAPH2, NCK1, NCMAP,
NDE1, NDUFAF1, NDUFAF3, NDUFV3, NECAB3, NEK6, NEO1, NEU1, NEURL1B, NEURL3, NEURL4, NEUROG1, NFATC4, NFKBIB, NFKBIZ, NFS1, NGB, NGDN, NHLRC1, NHLRC2, NHLRC4, NICN1, NICOL1, NIF3L1, NIPA1,
NKAPL, NKD1, NKX2-1, NKX2-6, NME6, NMNAT1, NOC4L, NOD2, NODAL, NOL4, NOL7, NOP10, NOP14-AS1, NOS1AP, NOSIP, NOVA1, NPAT, NPHP1, NPHP4, NPRL2, NPTX1, NPY4R, NR0B1, NR1H2, NR4A3,
NRARP, NRGN, NRN1L, NRROS, NRSN1, NSMCE1, NT5C1A, NTF3, NTN3, NTSR2, NUDT1, NUDT16L1, NUDT17, NUDT21, NUDT6, NUP188, NXF1, NXPH4, OASL, OAZ3, OCA2, OLFML2A, OLFML3, OPLAH, OR10S1,
OR7E91P, ORC1, OSBPL1A, OSBPL7, OSGIN2, OSR2, OVOL2, OXGR1, P2RY6, P4HA3, PABPC4L, PACSIN1, PADI1, PADI2, PAF1, PAH, PAK1IP1, PAK6-AS1, PALB2, PAN2, PAOX, PARD3B, PARK7, PARP16, PASK,
PAX5, PAX7, PAXIP1, PBX4, PCBD2, PCBP4, PCDH18, PCDHA4, PCDHAC1, PCDHB1, PCDHB14, PCDHGA1, PCDHGA6, PCDHGA7, PCDHGA9, PCDHGB1, PCDHGB2, PCDHGB3, PCDHGB4, PCDHGB5, PCDHGB6, PCED1A, PCLO, PCP4L1, PCSK6,
PDAP1, PDE3A, PDE7B, PDGFRB, PDK1, PDK4, PDLIM2, PDPR, PDX1, PDZRN4, PEAK1, PEG10, PELO, PEX11G, PEX12, PEX26, PEX5L, PF4, PGLS, PGM2L1, PGM3, PGM5, PHF11, PHF2, PHOSPHO1,
PHOSPHO2, PHOSPHO2-KLHL23, PHPT1, PHYHD1, PIGS, PIGX, PIK3AP1, PIK3CA, PIK3R2, PKHD1L1, PKN1, PLA2G4C, PLA2G4D, PLAAT1, PLAAT5, PLAG1, PLCE1, PLCG2, PLCL1, PLCXD3, PLEKHA2, PLEKHG5, PLEKHH1, PLEKHM3, PLK4,
PLOD3, PLPPR1, PLXNA4, PMS1, PMVK, PNISR, PNMA8A, PNO1, PNPLA4, PODNL1, POLR3D, POLR3F, POLR3K, POLRMT, POM121C, POMC, POP4, POSTN, POU4F2, PPFIA3, PPFIBP2, PPIL2, PPP1R1B, PPP1R36, PPP1R42,
PPP1R9B, PRDM1, PRDM10-DT, PRDM16, PRELP, PREX2, PRICKLE2, PRKAA2, PRKACA, PRKCB, PRMT8, PROM1, PRPF38A, PRPF4, PRPF40B, PRPSAP1, PRR18, PRRT4, PRSS22, PSD2, PSMA5, PSMD3, PSMD5, PSPC1, PTGR2,
PTMS, PTPA, PTPN18, PTPN3, PTRH2, PWWP3B, PXYLP1, PYCR1, PYGO2, QPCTL, QRSL1, QTGAL, RAB15, RAB19, RAB27A, RAB30, RAB31, RAB33A, RAB39A, RAB3IL1, RAB4B, RAB4B-EGLN2, RAB5B, RAB6D, RABEP2,
RABEPK, RAD18, RAD51AP1, RAD51AP2, RAD9A, RAET1G, RAET1K, RAET1L, RALYL, RAMP1, RAMP2, RAP1GAP, RAPGEF5, RASA4, RASGRP2, RASL11B, RASSF3, RASSF7, RAVER1, RB1CC1, RBFA, RBM18, RBM34, RBM42, RBP4,
RBPMS2, RCE1, RCOR3, RCSD1, REEP1, REEP2, RELL2, RERG, REXO1, RFK, RFT1, RFWD3, RFX7, RGS16, RGS20, RGS22, RGS7BP, RGS9, RHOBTB1, RHOV, RHPN1, RIBC2, RIC8A, RIC8B, RINL,
RIPOR2, RLN2, RNASET2, RNF103-CHMP3, RNF123, RNF128, RNF166, RNF170, RNF181, RNF207, RNF216, RNF25, RNPC3, RNU11, ROMO1, ROPN1L, RPA1, RPAP3, RPF2, RPL28, RPL39L, RPN1, RPRML, RPS21, RPS25,
RPSAP52, RRM2, RRP36, RRP7BP, RRP9, RSAD2, RSBN1L, RSF1, RSPH14, RSPH3, RSPH4A, RTF1, RTL5, RTN1, RUNDC3A, RUNX2, RUSC1, RUSC1-AS1, RUSF1, RWDD3, RWDD4, RXFP3, RXFP4, SAMD4B, SAMM50,
SAP30BP, SARNP, SARS2, SASS6, SBF2, SBK1, SCAMP2, SCG2, SCG3, SCGN, SCIN, SCLY, SCN1B, SCN3B, SCN9A, SCNN1B, SCO1, SCPEP1, SCRT2, SCYL2, SDHAF2, SDK1, SEC14L4, SEC22C, SEC23A,
SEL1L3, SELENOF, SELENOM, SEMA5A, SEMA5B, SEMA6C, SENP2, SEPTIN11, SERGEF, SERHL2, SERP2, SERPINE1, SF3B6, SFRP2, SGCE, SGPP2, SGSM1, SH3BGR, SHARPIN, SHC4, SHISAL2A, SHROOM3, SIDT2, SIRT5, SIX5,
SKIC3, SLAMF9, SLC12A2-DT, SLC12A9, SLC16A12, SLC16A13, SLC18B1, SLC19A2, SLC19A3, SLC22A4, SLC25A19, SLC25A21, SLC25A28, SLC25A46, SLC26A10P, SLC26A8, SLC29A1, SLC30A2, SLC30A7, SLC31A1, SLC34A2, SLC35B1, SLC38A11, SLC38A12, SLC38A4,
SLC40A1, SLC43A2, SLC49A3, SLC4A11, SLC4A4, SLC4A8, SLC52A1, SLC52A3, SLC5A1, SLC66A1LP, SLC66A3, SLC6A14, SLC9A2, SLIT3, SLITRK5, SLPI, SMARCD3, SMC2, SMG7-AS1, SMIM10, SMIM10L2A, SMIM20, SMIM26, SMIM43, SMIM8,
SMPD1, SNAI2, SNCB, SNORA31, SNORA48, SNORA50C, SNORA71D, SNORA80B, SNORA9, SNORD21, SNORD26, SNORD58C, SNORD61, SNRNP200, SNRNP25, SNRPD3, SNTA1, SNX12, SNX31, SNX8, SON, SORT1, SOWAHB, SOWAHD, SP2,
SPA17, SPACA9, SPAG17, SPAG5, SPATA7, SPATS1, SPDYA, SPHK1, SPIN2B, SPINK2, SPINK5, SPMIP4, SPMIP8, SPON1, SPON2, SPP1, SPPL2B, SPRR2A, SPRR2D, SPRY3, SPSB4, SPTLC3, SRGN, SRI, SRP14,
SRPRA, SRRM3, SRSF11, SSB, SSNA1, SSU72, ST3GAL3, ST6GALNAC3, ST7-AS1, ST8SIA6, STAU2, STEAP2, STEAP4, STIM2, STK11IP, STK32A, STK32C, STK36, STPG2, STRA13, STT3A, STX4, STX8, STXBP5L, SUGP2,
SUGT1P1, SULT1A1, SULT1B1, SUMF2, SUPT4H1, SURF2, SUV39H1, SUV39H2, SVEP1, SVOP, SYCE2, SYF2, SYN1, SYPL2, SYT14, SYT2, SYTL2, SYTL4, SYVN1, TAC1, TADA3, TAF3, TAF6L, TAF9, TAFA4,
TAFAZZIN, TAMALIN, TAPBPL, TBC1D1, TBC1D14, TBC1D24, TBC1D30, TBC1D8B, TBL1X, TBX20, TCF24, TCF7, TCP11L2, TEC, TECPR1, TEF, TFB2M, TFEC, TGFB1I1, THAP12, THAP4, THAP7, THOC5, THRB, THSD1P1,
THUMPD3, THYN1, TIAM1, TIGD7, TIMELESS, TIMM10B, TIMM17B, TIMM8B, TIRAP, TJP1, TLDC2, TLE2, TLE5, TLR2, TLR3, TLR5, TM6SF1, TM6SF2, TMC6, TMCC2, TMCO4, TMED4, TMEM100, TMEM116, TMEM121B,
TMEM126B, TMEM127, TMEM128, TMEM129, TMEM138, TMEM140, TMEM143, TMEM145, TMEM147, TMEM150C, TMEM161B, TMEM167A, TMEM169, TMEM198B, TMEM208, TMEM216, TMEM220, TMEM221, TMEM232, TMEM234, TMEM243, TMEM25, TMEM250, TMEM255B, TMEM35A,
TMEM38B, TMEM43, TMEM45A, TMEM52, TMEM59L, TMEM67, TMEM80, TMEM86A, TMEM87A, TMIGD1, TMPRSS11A, TMPRSS11E, TMPRSS13, TMPRSS4, TMTC4, TNFRSF10A, TNFRSF10A-DT, TNFRSF18, TNFRSF1B, TNFSF12, TNFSF12-TNFSF13, TNIK, TOB2P1, TOP6BL, TOPBP1,
TOR1A, TP53INP2, TPGS1, TPPP3, TRAPPC1, TRAPPC2, TRAPPC2B, TRAPPC2L, TRAPPC9, TREML1, TRIAP1, TRIM17, TRIM45, TRIP13, TRIP6, TRMT13, TRMT61A, TROAP, TRPV3, TSC1, TSC2, TSEN34, TSG101, TSNARE1, TSNAX,
TSNAX-DISC1, TSPAN10, TSPAN2, TSPAN33, TSPYL5, TSR3, TSSK3, TTC13, TTC21B, TTC23L, TTC29, TTC38, TTLL1, TTLL13, TTLL7, TUBA1B, TUBA8, TUG1, TUSC3, TWF2, TXLNB, TYK2, TYW5, UBASH3B, UBL5,
UBXN2A, UCHL5, UFL1, UFSP1, UGDH, ULBP2, ULBP3, UNC50, UNC5D, UPK3B, UQCC3, UQCR10, UQCR11, UQCRC2, USE1, USH1C, USP11, USP18, USP2, USP20, USP34, USP4, USP46, USP5, USP53,
UTP4, VAMP1, VAV3, VDAC2, VGLL1, VGLL2, VGLL3, VHL, VMP1, VPS16, VPS35, VPS45, VPS50, VRK3, VTCN1, VTRNA1-1, VTRNA1-3, VWA1, VWA3B, VWA8, VXN, WASH2P, WASHC2A, WBP2, WBP2NL,
WDR5B, WDR77, WDR90, WFDC10A, WHAMMP2, WNT10A, WNT7B, WWC1, XAB2, XK, XRCC4, XRCC5, YIPF1, YPEL2, YY1AP1, ZAR1, ZBBX, ZBED5, ZBTB45, ZBTB47, ZCCHC12, ZDHHC12, ZDHHC8BP, ZFP28, ZFP3,
ZFP37, ZFP69, ZFPL1, ZFYVE9, ZHX2, ZIK1, ZKSCAN5, ZKSCAN8, ZMAT1, ZMYND10, ZNF10, ZNF114, ZNF135, ZNF141, ZNF174, ZNF177, ZNF189, ZNF214, ZNF221, ZNF236, ZNF250, ZNF252P, ZNF252P-AS1, ZNF260, ZNF271P,
ZNF285, ZNF286A, ZNF286B, ZNF300, ZNF321P, ZNF324B, ZNF334, ZNF354A, ZNF354B, ZNF354C, ZNF382, ZNF397, ZNF417, ZNF43, ZNF432, ZNF443, ZNF444, ZNF454, ZNF470, ZNF48, ZNF487, ZNF488, ZNF519, ZNF527, ZNF528,
ZNF529, ZNF540, ZNF546, ZNF547, ZNF559-ZNF177, ZNF562, ZNF568, ZNF571, ZNF573, ZNF579, ZNF582, ZNF584, ZNF585A, ZNF585B, ZNF613, ZNF622, ZNF628, ZNF677, ZNF700, ZNF75A, ZNF76, ZNF77, ZNF781, ZNF79, ZNF791,
ZNF793, ZNF804A, ZNF829, ZNF833P, ZNF837, ZNF84, ZNF845, ZNF846, ZNF883, ZNHIT1, ZNHIT3, ZNRF2P1, ZNRF2P2, ZRANB3, ZSCAN12, ZSCAN16, ZSCAN2, ZSCAN22, ZSCAN30, ZSCAN32, ZSCAN9, ZSWIM5, ZWINT, ZZEF1

Gene list: H3K4me2 keratinocyte hg19
